Organism: Homo sapiens
Source: CellMarker 2.0
Tissue: Peripheral blood
Condition: normal

Marker genes (1):
- NKX2-1 (NK2 homeobox 1): reported as NKX2.1; experiment (PMID 32556644)

Cell type: Lung progenitor cell, Peripheral blood
Papers: Retinoic acid receptor γ activation promotes differentiation of human induced pluripotent stem cells into esophageal epithelium. Journal of gastroenterology 2020 (PMID 32556644)
